Compound: DCG-IV
Species: Homo sapiens
Database: DGIdb

Targets (4):
- GRM8 (glutamate metabotropic receptor 8): inhibitor; GuideToPharmacology
- GRM2 (glutamate metabotropic receptor 2): agonist; GuideToPharmacology
- GRM3 (glutamate metabotropic receptor 3): agonist; GuideToPharmacology
- GRM7 (glutamate metabotropic receptor 7): inhibitor; GuideToPharmacology
